Loeys-Dietz syndrome 2
Rattus norvegicus, Alliance of Genome Resources disease annotations

A Loeys-Dietz syndrome that has material basis in heterozygous mutation in the TGFBR2 gene on chromosome 3p24.

Identifier: DOID:0070234
Synonyms: AAT3; familial thoracic aortic aneurysm 3; LDS2; Loeys-Dietz Syndrome, Type 2; Loeys-Dietz Syndrome, Type 2b; Marfan syndrome/Loeys-Dietz syndrome/familial thoracic aortic aneurysms and dissections
Parent terms: is a Loeys-Dietz syndrome; is a thoracic aortic aneurysm
Evidence codes: IEA electronic annotation

Associated genes (1):
- Tgfbr2 (transforming growth factor, beta receptor 2): implicated via orthology, IEA based on TGFBR2 (Hsa), tgfbr2b (Dre)
